# Hormone Sensitive Prostate Cancer

Organism: Homo sapiens
Source: Harmonizome dataset DisGeNET Gene-Disease Associations
Set type: disease
Association: gene-disease associations curated from genetic association studies
Measurement: genetic association by data aggregation from genome-wide association and other genetic association studies

Genes (24):
ACSL3, AR, BCL2, CAV1, CD274, CHD1, DPYD, FOLH1, FOXP1, HSD3B1, IL6, KDM1A, KLK3, MME, MMRN1, NR6A1, PIR, PTEN, SLC9A9, SPP1, ST3GAL2, TACC2, TGFBI, UBE2C

Link: https://www.disgenet.org/browser/0/1/0/C4302896
